Relations of Homo sapiens PTPN7 in curated interaction databases, through Pathway Commons

PTPN7 interacts with AATK (IntAct/BioGRID) [PMID 28065597]; ACAD11 (BioGRID) [PMID 27432908]; AHCYL1 (BioGRID) [PMID 28675297]; APP (BioGRID) [PMID 21832049]; ARMCX3 (BioGRID) [PMID 28675297]; CCDC57 (IntAct/BioGRID) [PMID 25416956]; CDH2 (IntAct) [PMID 19167335]; CYFIP1 (BioGRID) [PMID 28675297]; DCAF10 (BioGRID) [PMID 27432908]; DCAF7 (BioGRID) [PMID 28675297]; DDX39A (BioGRID) [PMID 32393512]; DHPS (IntAct/BioGRID) [PMID 27880917, 28675297]; ECD (BioGRID) [PMID 28675297]; EGFR (IntAct/BioGRID) [PMID 28065597]; EPHA2 (IntAct/BioGRID) [PMID 28065597]; ERBB3 (IntAct/BioGRID) [PMID 28065597]; ERBB4 (IntAct/BioGRID) [PMID 28065597]; FUOM (BioGRID) [PMID 28675297]; GLB1 (BioGRID) [PMID 27432908]; GMCL1 (IntAct/BioGRID) [PMID 25416956, 32296183]; HSPA1L (IntAct/BioGRID) [PMID 28330616]; HSPH1 (IntAct/BioGRID) [PMID 28330616]; IGF1R (IntAct/BioGRID) [PMID 28065597]; IPO4 (BioGRID) [PMID 28675297]; LRPPRC (BioGRID) [PMID 28675297].
PTPN7 interacts with MACROD1 (BioGRID) [PMID 27432908]; MAPK1 (IntAct/BioGRID/HPRD) [PMID 10206983, 10415025, 10702794, 12413699, 12592337, 25241761 and 2 more]; MAPK11 (BioGRID) [PMID 27432908]; MAPK14 (IntAct/BioGRID/HPRD) [PMID 10559944, 12413699, 25241761, 27432908, 27880917, 28675297]; MAPK1IP1L (BioGRID) [PMID 27432908]; MAPK3 (IntAct/BioGRID/HPRD) [PMID 10206983, 10559944, 10702794, 12413699, 27880917]; MAPKAPK3 (BioGRID) [PMID 27432908]; ME1 (IntAct/BioGRID) [PMID 27880917]; MTA2 (BioGRID) [PMID 28675297]; OPA1 (IntAct/BioGRID) [PMID 27880917]; PAK4 (IntAct/BioGRID) [PMID 27880917]; PITRM1 (BioGRID) [PMID 28675297]; PMPCA (BioGRID) [PMID 27432908, 28675297]; PMPCB (BioGRID) [PMID 27432908, 28675297]; PNMA2 (BioGRID) [PMID 27432908]; PPP1CA (BioGRID) [PMID 14613483]; PPP2CA (BioGRID) [PMID 28675297]; PPP2R1A (BioGRID) [PMID 28675297]; PPP2R2A (BioGRID) [PMID 28675297]; PPP2R2D (BioGRID) [PMID 28675297]; PPP6R3 (BioGRID) [PMID 28675297]; PREPL (BioGRID) [PMID 28675297]; PRKACA (BioGRID/HPRD) [PMID 10559944, 14613483]; PRMT1 (BioGRID) [PMID 28675297]; PSME3 (BioGRID) [PMID 28675297].
PTPN7 interacts with PTK7 (IntAct/BioGRID) [PMID 28065597]; PTOV1 (BioGRID) [PMID 28675297]; RANBP6 (BioGRID) [PMID 28675297]; RBBP7 (BioGRID) [PMID 28675297]; ROR2 (IntAct/BioGRID) [PMID 28065597]; RPA3 (IntAct/BioGRID) [PMID 27880917]; RPS12 (BioGRID) [PMID 27432908]; RPS19BP1 (BioGRID) [PMID 27432908]; SAV1 (BioGRID) [PMID 27432908]; SIRPA (BioGRID) [PMID 19299420]; SSBP1 (BioGRID) [PMID 27432908]; UBE2O (BioGRID) [PMID 28675297]; UGGT1 (BioGRID) [PMID 28675297]; WDR77 (BioGRID) [PMID 28675297].